# leg disc pattern formation

Organism: Drosophila melanogaster
Source: Gene Ontology annotations
Aspect: biological process
Evidence codes: IGI genetic interaction; IMP mutant phenotype

The process that gives rise to the patterns of cell differentiation in the leg imaginal disc.

Genes annotated directly (4):
- H15 (H15): involved in, IGI with mid PMID:19605497
- mid (midline): involved in, IGI with H15 PMID:19605497
- lgs (legless): involved in, IMP PMID:28296634
- arr (arrow): involved in, IMP PMID:11029006

Further genes annotated to more specific terms (16):
- ap (apterous)
- B-H1 (BarH1)
- B-H2 (BarH2)
- dac (dachshund)
- disco (disconnected)
- Dll (Distal-less)
- Egfr (Epidermal growth factor receptor)
- jing (jing)
- Lim1 (LIM homeobox 1)
- pnt (pointed)
- Ras85D (Ras oncogene at 85D)
- rho (rhomboid)
- rl (rolled)
- ru (roughoid)
- tsh (teashirt)
- vn (vein)

Identifier: GO:0035223
Parent terms: is a imaginal disc pattern formation; part of leg disc development
Child terms with annotated genes: leg disc proximal/distal pattern formation (16)
